# MP_ABNORMAL_INTESTINE_GOBLET_CELL_NUMBER

Organism: Mus musculus
Source: MSigDB 2026.2.Mm, Mammalian Phenotype Ontology

any anomaly in the number of goblet cells in part or all of the intestines

Members (9):
- Nup35 (nucleoporin 35)
- Misp (mitotic spindle positioning)
- Tvp23b (trans-golgi network vesicle protein 23B)
- Ndst4 (N-deacetylase/N-sulfotransferase (heparin glucosaminyl) 4)
- Adamts18 (ADAM metallopeptidase with thrombospondin type 1 motif 18)
- Lpo (lactoperoxidase)
- Gpa33 (glycoprotein A33 transmembrane)
- Slc12a2 (solute carrier family 12, member 2)
- Btbd8 (BTB domain containing 8)

Exact source: MP:0014789
